# mitochondrial transport (GO:0006839)

Organism: Caenorhabditis elegans
Source: WormEnrichr library GO Biological Process AutoRIF Predicted zscore
Set type: genes predicted for the term from their co-expression with genes already linked to it

Genes (200):
aat-5, abts-3, ace-2, acs-17, acy-3, adah-1, ampd-1, arc-1, atgp-1, atln-2, bam-2, C26D10.6, C34F6.10, C44H9.5, C45G7.13, camt-1, cca-1, ccch-1, ceh-18, ckk-1, ckr-2, clip-1, cnb-1, cpna-5, crim-1,
daf-5, deb-1, DH11.5, dlk-1, dmsr-1, dmsr-8, dnbp-1, dop-5, dyc-1, egal-1, egl-10, egl-15, egl-19, egl-44, egl-8, exc-5, F07H5.4, F21D12.3, F28C1.3, F32B5.6, F32B5.7, F33G12.6, F37A8.5, F43B10.1, F46G10.2,
fbxl-1, feh-1, frm-3, gbb-1, gfrl-1, gpa-7, gpcp-1, H10E21.5, hda-4, hif-1, hir-1, hlh-11, hlh-30, ifbp-1, ilcr-1, inx-1, ist-1, jph-1, K02A6.3, K03A11.5, K05F1.6, kcc-2, kin-1, kin-2, kin-29,
kin-36, klc-2, klp-4, lec-3, let-756, lev-10, lgc-50, lim-9, lin-14, lin-2, lin-59, lpr-2, M02E1.1, M03C11.1, M163.1, madf-9, mak-2, marc-5, mef-2, mgl-2, miz-1, mmad-1, mpz-1, mrp-1, mvk-1,
myo-2, nac-3, nca-2, ncr-1, ncs-2, ncx-2, ncx-4, ndnf-1, nep-11, nep-26, nfki-1, nhl-1, nhr-1, nhr-120, nhr-138, nhr-14, nhr-19, nhr-4, nhr-40, nhr-42, nhr-45, nhr-88, nhr-97, nlg-1, nrx-1,
olrn-1, pde-1, pde-3, pde-4, pde-6, pdfr-1, pef-1, pitp-1, pkc-1, plc-1, ppm-2, prk-1, ptl-1, ptp-1, qui-1, rei-2, rgs-6, rpy-1, rskn-2, saeg-1, seb-3, sek-1, sem-4, shl-1, sipa-1,
sma-9, snf-11, snf-3, soc-2, spv-1, srr-4, T01E8.1, T10B10.4, T12A7.2, T13H5.1, T23F2.2, T28D6.4, tax-6, tmc-1, tni-4, tom-1, tpa-1, tps-1, trk-1, twk-8, ucr-2.1, unc-1, unc-10, unc-103, unc-108,
unc-13, unc-14, unc-36, unc-43, unc-49, unc-73, unc-82, unc-83, unc-9, unc-94, unc-96, unk-1, vhp-1, W06H8.6, xbx-5, Y15E3A.4, Y41D4A.7, Y43E12A.2, Y70G10A.3, Y71G10AR.4, ZC190.4, ZC455.1, ZK470.2, ztf-17, ztf-27
